# AIRE

Organism: Homo sapiens
Source: Enrichr library Transcription Factor PPIs
Set type: proteins that physically interact with the named protein or belong to its complex

Genes (68):
- TRIM28 (tripartite motif containing 28)
- H3-4 (H3.4 histone, cluster member)
- MCM5 (minichromosome maintenance complex component 5)
- PCNA (proliferating cell nuclear antigen)
- H3C11 (H3 clustered histone 11)
- PABPC1 (poly(A) binding protein cytoplasmic 1)
- DDX17 (DEAD-box helicase 17)
- SUPT16H (SPT16 homolog, facilitates chromatin remodeling subunit)
- HDAC1 (histone deacetylase 1)
- H2AC6 (H2A clustered histone 6)
- DAXX (death domain associated protein)
- H2BC3 (H2B clustered histone 3)
- HSPA5 (heat shock protein family A (Hsp70) member 5)
- PLCG1 (phospholipase C gamma 1)
- PRKDC (protein kinase, DNA-activated, catalytic subunit)
- XRCC5 (X-ray repair cross complementing 5)
- EFTUD2 (elongation factor Tu GTP binding domain containing 2)
- TOP2A (DNA topoisomerase II alpha)
- NCK1 (NCK adaptor protein 1)
- MSH6 (mutS homolog 6)
- SSRP1 (structure specific recognition protein 1)
- FYN (FYN proto-oncogene, Src family tyrosine kinase)
- SMC3 (structural maintenance of chromosomes 3)
- MSH2 (mutS homolog 2)
- ABL1 (ABL proto-oncogene 1, non-receptor tyrosine kinase)
- H2BP2 (H2B histone pseudogene 2)
- LMNB1 (lamin B1)
- MYBBP1A (MYB binding protein 1a)
- H2AX (H2A.X variant histone)
- UBAC1 (UBA domain containing 1)
- KPNB1 (karyopherin subunit beta 1)
- SRSF2 (serine and arginine rich splicing factor 2)
- HSPA4 (heat shock protein family A (Hsp70) member 4)
- CAND1 (cullin associated and neddylation dissociated 1)
- H3C12 (H3 clustered histone 12)
- H3C1 (H3 clustered histone 1)
- GEMIN5 (gem nuclear organelle associated protein 5)
- RANBP2 (RAN binding protein 2)
- H2BC21 (H2B clustered histone 21)
- PIK3R1 (phosphoinositide-3-kinase regulatory subunit 1)
- HDAC2 (histone deacetylase 2)
- GCN1 (GCN1 activator of EIF2AK4)
- RAD21 (RAD21 cohesin complex component)
- POLR2A (RNA polymerase II subunit A)
- H2BC17 (H2B clustered histone 17)
- C1QBP (complement C1q binding protein)
- XPO1 (exportin 1)
- NOP56 (NOP56 ribonucleoprotein)
- CREBBP (CREB binding lysine acetyltransferase)
- IPO7 (importin 7)
- RUVBL2 (RuvB like AAA ATPase 2)
- XPOT (exportin for tRNA)
- POLR2B (RNA polymerase II subunit B)
- GRB2 (growth factor receptor bound protein 2)
- DDX5 (DEAD-box helicase 5)
- MCM6 (minichromosome maintenance complex component 6)
- NUP93 (nucleoporin 93)
- SRC (SRC proto-oncogene, non-receptor tyrosine kinase)
- SNRPD3 (small nuclear ribonucleoprotein D3 polypeptide)
- SRSF1 (serine and arginine rich splicing factor 1)
- CRK (CRK proto-oncogene, adaptor protein)
- NASP (nuclear autoantigenic sperm protein)
- PARP1 (poly(ADP-ribose) polymerase 1)
- SMC1A (structural maintenance of chromosomes 1A)
- CHD6 (chromodomain helicase DNA binding protein 6)
- SNRPB (small nuclear ribonucleoprotein polypeptides B and B1)
- MCM2 (minichromosome maintenance complex component 2)
- SRSF3 (serine and arginine rich splicing factor 3)
